NCIH1618 LUNG
Homo sapiens, Enrichr library Cancer Cell Line Encyclopedia

Set type: genes highly expressed in a cancer cell line relative to other lines
Resource: https://portals.broadinstitute.org/ccle/home

Genes (171):
KRTAP3-2, LHFPL3, DIRAS2, MTCL3, UNC13A, RNF183, C2CD4C, CDKN2D, TULP4, GHRH, ARMH4, ZDHHC8BP, KCNB1, KLK12, WNK3, MBNL3, ISL1, FIMP1, ATCAY, SHC2, CRYBA2, H3-3B, SFTA3, SRRM4, BTBD17,
RIMS2, FOXN4, INSM1, H3C3, LCA5, SPMIP6, GADD45G, H2BC9, CNTN4, ZNF334, WDTC1, CYP26A1, DLK1, SNHG28, UNC80, RIPPLY3, LHFPL4, LOC100507351, PCSK2, RIPPLY2, MYCL, SOCS7, IGSF9, PCP4L1, C10orf95,
IGSF21, MYO3A, KRT76, NOS2, ADRA2A, ZBTB8B, SAXO6, UBE2QL1, DLL1, SALL3, EFCAB6, ASXL3, BRINP2, PGBD5, STOX1, ALX3, ELAPOR1, RGS7BP, CELF4, CHD6, DLL3, SLITRK1, TEKT2, SNAP91, MSI1,
KCNA1, SH3GL2, CYP4X1, DLX6, MUC15, SLCO6A1, DLX5, ZNF713, TMEM255B, LIPF, LOC100507372, ERICH5, KDM4B, SYT7, LOC100507218, ELAVL3, ATG4D, SDK1, PCP4, OFD1, LRRC4, ZNF540, MAP6, EBF4, GRM8,
KLK11, NKAIN2, MDH1B, RAB3C, SPMIP5, LOC100507224, NOL4, SOX1, FLJ22184, GPR12, SHISAL1, TOX, POU4F1, MAF, TAGLN3, DOK6, FUT9, ADCYAP1, ZNF706, LOC255167, GRIP2, LOC147670, FAM131B, CPNE4, NPY,
LINC00626, KIF19, ASCL1, MIAT, RAB9B, KLHL1, SCN9A, FAM66C, ITGA9, LOC645321, CPA2, TCEAL2, DLX3, ACTL6B, SLC17A6, CALML3, EPHA10, ZFP14, LOC90834, CCDC177, GAD2, SFTPD, KRT40, H3C7, MAU2,
SEZ6L, DPP6, SCNN1G, MTURN, KCND2, TCEAL7, KRTAP3-3, TLE2, OTX2, LGR6, CFAP91, GRP, ST8SIA3, KRTAP3-1, PCDH19, PLEKHM1, ZNF287, RALYL, RCAN2, SIAH3, TMEM35A
